Organism: Macaca mulatta
Source: Gene Ontology annotations
Aspect: cellular component
Evidence codes: IBA biological aspect of ancestor; IEA electronic annotation

Genes annotated directly (4):
- AK1 (adenylate kinase 1): located in, IEA
- CIMAP1A (ciliary microtubule associated protein 1A): is active in, IBA
- RSPH1 (radial spoke head component 1): located in, IEA
- TMEM232 (transmembrane protein 232): is active in, IBA

GO term: outer dense fiber
A supramolecular fiber found in the flagella of mammalian sperm that surrounds the nine microtubule doublets. These dense fibers are stiff and noncontractile. In human, they consist of about 10 major and at least 15 minor proteins, where all major proteins are ODF1, ODF2 or ODF2-related proteins.
Identifier: GO:0001520
Synonyms: outer dense fibre
Parent terms: is a polymeric cytoskeletal fiber; part of sperm flagellum
